# chemical compound accumulation: increased (sphinganine)

Organism: Saccharomyces cerevisiae S288C
Source: Saccharomyces Genome Database phenotype annotations

Genes whose perturbation gives this phenotype (3):
- ISC1 (inositol phosphosphingolipid phospholipase): null, classical genetics, mitochondrial dihydrosphingosine levels increased relative to wild-type PMID:29496584
- SCH9 (serine/threonine protein kinase SCH9): null, classical genetics, acetic acid (140mM), mitochondrial dihydrosphingosine levels increased relative to wild-type in acetic acid-treated cells PMID:29496584
- YPC1 (phytoceramidase): null, classical genetics, aging, increased levels of dihydrosphingosine relative to wt cells; levels are reduced compared to wt in a  PMID:27008706; overexpression, classical genetics, aging, increased levels of dihydrosphingosine relative to cells overexpressing a catalytically inactive mut PMID:27008706

Parent terms: is a chemical compound accumulation: increased
